microRNA set: uroporphyrinogen III biosynthetic process (GO:0006780)
Species: Homo sapiens
Database: miEAA, GO Annotations indirect mature

microRNAs (23):
hsa-miR-122-5p, hsa-miR-1304-3p, hsa-miR-143-5p, hsa-miR-221-5p, hsa-miR-29b-2-5p, hsa-miR-3135b, hsa-miR-3652, hsa-miR-4423-5p, hsa-miR-4430, hsa-miR-4695-3p, hsa-miR-4772-3p, hsa-miR-504-3p, hsa-miR-564, hsa-miR-5693, hsa-miR-5698, hsa-miR-6499-3p, hsa-miR-6501-5p, hsa-miR-6736-3p, hsa-miR-6787-3p, hsa-miR-6890-3p, hsa-miR-744-3p, hsa-miR-8073, hsa-miR-891a-3p
